Typical nemaline myopathy ORPHA:171436
Homo sapiens, Enrichr library Orphanet Augmented 2021

Set type: genes associated with a disease
Resource: http://www.orphadata.org/

Genes (104):
KLHL31 LDB3 LRRC14B NMRK2 HJV SLN FILIP1 DHRS7C KLHL38 FABP3 CACNA1S XIRP1 SGCA ART1 ASB11 USP13 KLHL40 MYF5 COX6A2 SYNPO2L ACTA1 SMYD1 HSPB3 ASB5 LRRC30
CKMT2 TPM2 YIPF7 ABRA PRSS42P MYH8 PPP1R3A CSRP3 VGLL2 DES COX7A1 KLHL30 CAVIN4 APOBEC2 MYH6 SRL RPL7P3 TPM1 CASQ1 MYF6 ANKRD1 MYL2 HSPB7 SGCG MYOG
NRAP TNNI1 JPH2 XIRP2 TNNC1 MYOZ1 LMOD3 MYH1 ACTC1 NEXN ACTN2 MYPN LMOD2 TRIM54 UNC45B HHATL TRIM63 LRRC39 ASB10 ASB15 MYL1 ATP1B4 FNDC5 POPDC1 KBTBD13
PLN CMYA5 HSPB2 TRIM55 MYL3 CKM PDLIM3 RBM24 STYXL2 C10orf71 CAV3 PPP2R3A TRDN SMPX SMCO1 MYH2 IP6K3 SYPL2 CASQ2 HRC LRRC2 NEB MYOZ2 RILPL1 KLHL41
MYH7 CFL2 MLIP MYOD1
